Intermediate epidermolysis bullosa simplex with cardiomyopathy
Homo sapiens, Orphanet rare diseases and associated genes

A rare, inherited, epidermolysis bullosa characterized by aplasia cutis congenita on the extremities, leaving behind hypopigmentation and atrophy in a whirled pattern. Generalized blistering persists during childhood and heals with cutaneous and follicular atrophy, linear and stellate scars, and hypopigmentation. Skin fragility decreases with adulthood. Adult patients exhibit dyspigmentation and atrophy of the skin, scars, follicular atrophoderma, sparse body hair, progressive diffuse alopecia of the scalp, diffuse palmoplantar keratoderma, and nail changes. Dilative cardiomyopathy with heart failure complicates the disease course in young adulthood or later and may have lethal outcome. Ultra-structurally, intraepidermal splitting appears at the level of the basal keratinocytes, above the hemidesmosomes.

Identifier: ORPHA:508529
Parent terms: is a Epidermolysis bullosa simplex with extracutaneous involvement

Associated genes (1):
- KLHL24 (kelch like family member 24): disease-causing germline mutation(s), PMID:27889062 PMID:27798626 PMID:28532758
